Organism: Homo sapiens
Source: Human Phenotype Ontology gene annotations

Genes with this phenotype in their diseases (3):
- KATNB1 (katanin regulatory subunit B1): Lissencephaly syndrome, Norman-Roberts type (ORPHA:89844, very frequent)
- NDE1 (nudE neurodevelopment protein 1): Lissencephaly syndrome, Norman-Roberts type (ORPHA:89844, very frequent)
- RELN (reelin): Lissencephaly syndrome, Norman-Roberts type (ORPHA:89844, very frequent); Norman-Roberts syndrome (OMIM:257320)

Phenotype: 4-layered lissencephaly
A form of lissencephaly in which the cortex is thickened and has four more or less disorganized layers rather than six normal layers resulting from incomplete neuronal migration during brain development. At neuropathological examination, a 4-layered cortex consists of an upper molecular layer, a second thin cellular layer containing pyramidal neurons usually observed in layer V, a third pale poorly cellular layer and a fourth thick deep layer made up of neurons which had failed to migrate. Radiologocally would manifest as agyria or pachygyria with cortical thickness greater than 10 mm.
Identifier: HP:0006818
Synonyms: Classic lissencephaly; Four-layered lissencephaly; Lissencephaly, type I; Type 1 lissencephaly; Type I lissencephaly
Parent terms: is a Lissencephaly
